Nr1i2 (nuclear receptor subfamily 1, group I, member 2)
Mus musculus, TFLink, small-scale evidence

Targets (12):
- Cyp2c29 (cytochrome P450, family 2, subfamily c, polypeptide 29): inferred by curator [TRRUST]; PMID 23160821, 29087512
- Cdkn1a (cyclin dependent kinase inhibitor 1A): inferred by curator [TRRUST]; PMID 29087512, 20531417
- Ppara (peroxisome proliferator activated receptor alpha): inferred by curator [TRRUST]; PMID 19708687, 29087512
- Cyp3a11 (cytochrome P450, family 3, subfamily a, polypeptide 11): inferred by curator [TRRUST]; PMID 12805410, 23160821, 24853400, 29087512
- Cd36 (CD36 molecule): inferred by curator [TRRUST]; PMID 29087512, 16556603
- Cyp24a1 (cytochrome P450, family 24, subfamily a, polypeptide 1): inferred by curator [TRRUST]; PMID 29087512, 18981260
- Msx2 (msh homeobox 2): inferred by curator [TRRUST]; PMID 17875939, 29087512
- Akr1b7 (aldo-keto reductase family 1, member B7): inferred by curator [TRRUST]; PMID 29087512, 19542321
- Cyp3a41a; Cyp3a41b: inferred by curator [TRRUST]; PMID 12606758, 29087512, 21920351
- Cyp2b10 (cytochrome P450, family 2, subfamily b, polypeptide 10): inferred by curator [TRRUST]; PMID 29087512, 12571232
- E2f1 (E2F transcription factor 1): inferred by curator [TRRUST]; PMID 29087512, 20531417
- Insig1 (insulin induced gene 1): inferred by curator [TRRUST]; PMID 29087512, 18187584
